Gene set: cellular response to mechanical stimulus
Species: Homo sapiens
Database: Harmonizome dataset GO Biological Process Annotations 2025
Description: Any process that results in a change in state or activity of a cell (in terms of movement, secretion, enzyme production, gene expression, etc.) as a result of a mechanical stimulus. (Gene Ontology, GO_0071260)
Link: http://amigo.geneontology.org/amigo/term/GO:0071260
Set type: biological process
Association: gene-biological process associations from curated gene annotations
Measurement: association by literature curation

Genes (54):
ANKRD1 BAD BAK1 BCL10 BNIP3 CASP1 CASP2 CASP5 CASP8 CASP8AP2 CD40 CHEK1 CNN2 CRADD F11R FADD FASN GADD45A HABP4 IL1B IRF1 KCNK4 LTBR MAP2K4 MAP3K1
MAP3K14 MAP3K2 MAPK3 MAPK8 MINDY4 MYD88 NFKB1 PDE2A PECAM1 PIEZO1 PIEZO2 PIGU PTGER4 PTPN11 SLC9A1 SOX9 TEK TLR3 TLR4 TLR5 TLR7 TLR8 TMEM150C TMEM87A TNFRSF10A
TNFRSF10B TNFRSF1A TNFRSF8 TNFSF14
